Left ventricular noncompaction cardiomyopathy
Homo sapiens, Enrichr library DisGeNET

Set type: genes associated with a disease
Resource: https://www.disgenet.org

Genes (33):
ACTC1, CASQ2, CBLL2, DNAJC19, DSP, DTNA, GJA1, HCN4, LDB3, LMNA, MIB1, MT-CO3, MUL1, MYBPC3, MYH7, MYH7B, MYPN, NNT, NOTCH1, PLEC, PLEKHM2, PRDM16, PRKN, RYR2, SCN5A,
SDHA, SLC3A2, TAFAZZIN, TNNI3, TNNT2, TPM1, TTN, TTN-AS1
